Organism: Homo sapiens
Source: Harmonizome dataset HMDB Metabolites of Enzymes
Set type: metabolite
Association: protein-metabolite associations by manual literature curation
Measurement: association by literature curation

Genes (34):
APOA1 APOA4 APOA5 APOB APOC3 APOE CD36 CEL CES1 CETP CPT1A CPT1B CPT2 DGAT1 DGAT2 LIPA LIPC LIPE LIPF LIPG LPL MGLL MOGAT1 MOGAT2 MOGAT3
MTTP P4HB PLB1 PNLIP PNLIPRP1 PNLIPRP2 PNPLA3 PNPLA4 SLC27A1

Gene set: TG(18:2(9Z,12Z)/14:1(9Z)/18:2(9Z,12Z))
Link: http://www.hmdb.ca/metabolites/HMDB52501
